# QUINACRINE DIHYDROCHLORIDE

Organism: Homo sapiens
Source: DSigDB
Evidence: PubChem bioassay activity

Targets (11):
- TP53 (tumor protein p53): Potency 5.0119 uM; Potency 10.0 uM
- TDP1 (tyrosyl-DNA phosphodiesterase 1): Potency 2.3109 uM; Potency 2.9093 uM
- CYP3A4 (cytochrome P450 family 3 subfamily A member 4): Potency 12.5893 uM
- NPSR1 (neuropeptide S receptor 1): Potency 10.0 uM
- POLB (DNA polymerase beta): Potency 15.8489 uM
- HBB (hemoglobin subunit beta): Potency 7.9433 uM
- EHMT2 (euchromatic histone lysine methyltransferase 2): Potency 1.7783 uM
- KCNH2 (potassium voltage-gated channel subfamily H member 2): Potency 11.2202 uM
- POLI (DNA polymerase iota): Potency 7.9433 uM
- USP1 (ubiquitin specific peptidase 1): Potency 56.2341 uM
- POLK (DNA polymerase kappa): Potency 8.9125 uM
